helicase activity
Homo sapiens, Gene Ontology annotations

Catalysis of the reaction: ATP + H2O = ADP + phosphate, to drive the unwinding of a DNA or RNA helix.

Identifier: GO:0004386
Synonyms: ATP-dependent helicase activity
Parent terms: is a nucleic acid conformation isomerase activity; is a catalytic activity, acting on a nucleic acid; is a ATP-dependent activity
Child terms with annotated genes: DNA helicase activity (59); RNA helicase activity (74); DNA/RNA helicase activity (7)
Aspect: molecular function
Evidence codes: IBA biological aspect of ancestor; IDA direct assay; IEA electronic annotation; NAS non-traceable author statement; TAS traceable author statement

Genes annotated directly (16):
- BLM (BLM RecQ like helicase): enables, IDA PMID:10871376; IEA
- CHD3 (chromodomain helicase DNA binding protein 3): enables, NAS PMID:9688266
- DDX11 (DEAD/H-box helicase 11): enables, IDA PMID:10648783; IDA PMID:18499658; TAS PMID:8798685; IEA
- DDX19B (DEAD-box helicase 19B): enables, TAS PMID:10428971
- DDX6 (DEAD-box helicase 6): enables, TAS PMID:1394235; TAS PMID:1579499
- DNA2 (DNA replication helicase/nuclease 2): enables, TAS PMID:18995831; IEA
- EIF4A1 (eukaryotic translation initiation factor 4A1): enables, TAS PMID:3215517; IEA
- EIF4A2 (eukaryotic translation initiation factor 4A2): enables, TAS PMID:8521730; IEA
- RECQL4 (RecQ like helicase 4): enables, TAS (occurs in chromosome, telomeric region) PMID:22039056; IEA
- RECQL5 (RecQ like helicase 5): enables, IDA (occurs in replication fork; has input water; has input ATP; has output ADP; has output phosphate) PMID:18003859; IEA
- SMARCA1 (SNF2 related chromatin remodeling ATPase 1): enables, TAS PMID:1408766
- SMARCA2 (SWI/SNF related BAF chromatin remodeling complex subunit ATPase 2): enables, TAS PMID:8223438; IEA
- SMARCA4 (SWI/SNF related BAF chromatin remodeling complex subunit ATPase 4): enables, TAS PMID:8208605; IEA
- SNRNP200 (small nuclear ribonucleoprotein U5 subunit 200): enables, IDA PMID:9539711; IEA
- SUPV3L1 (Suv3 like RNA helicase): enables, TAS PMID:9925937
- UPF1 (UPF1 RNA helicase and ATPase): enables, NAS PMID:9064659; IEA

Genes annotated directly: enables, IEA (20):
AQR, ASCC3, BRIP1, DDX11L8, DDX12P, DDX21, DDX50, EIF4A3, ERCC2, HELZ, HELZ2, IGHMBP2, MOV10, MOV10L1, RECQL, RTEL1, SETX, WRN, ZGRF1, ZNFX1

Genes annotated directly: enables, IBA (12):
- DHX15 (DEAH-box helicase 15)
- DHX16 (DEAH-box helicase 16)
- DHX29 (DExH-box helicase 29)
- DHX32 (DEAH-box helicase 32 (putative))
- DHX33 (DEAH-box helicase 33)
- DHX34 (DExH-box helicase 34)
- DHX35 (DEAH-box helicase 35)
- DHX37 (DEAH-box helicase 37)
- DHX57 (DExH-box helicase 57)
- DQX1 (DEAQ-box RNA dependent ATPase 1)
- TDRD9 (tudor domain containing 9)
- YTHDC2 (YTH N6-methyladenosine RNA binding protein C2)

Shown not to apply (1):
- DDX23 (DEAD-box helicase 23)

Complexes and other annotated entities (1):
- CMG helicase complex: enables, IDA PMID:22474384

Further genes annotated to more specific terms (83):
- CHD1L (chromodomain helicase DNA binding protein 1 like)
- CHD8 (chromodomain helicase DNA binding protein 8)
- CHTF18 (chromosome transmission fidelity factor 18)
- CHTF8 (chromosome transmission fidelity factor 8)
- DDX1 (DEAD-box helicase 1)
- DDX10 (DEAD-box helicase 10)
- DDX17 (DEAD-box helicase 17)
- DDX18 (DEAD-box helicase 18)
- DDX19A (DEAD-box helicase 19A)
- DDX20 (DEAD-box helicase 20)
- DDX23 (DEAD-box helicase 23)
- DDX24 (DEAD-box helicase 24)
- DDX25 (DEAD-box helicase 25)
- DDX27 (DEAD-box helicase 27)
- DDX28 (DEAD-box helicase 28)
- DDX31 (DEAD-box helicase 31)
- DDX39A (DExD-box helicase 39A)
- DDX39B (DExD-box helicase 39B)
- DDX3X (DEAD-box helicase 3 X-linked)
- DDX3Y (DEAD-box helicase 3 Y-linked)
- DDX4 (DEAD-box helicase 4)
- DDX41 (DEAD-box helicase 41)
- DDX42 (DEAD-box helicase 42)
- DDX43 (DEAD-box helicase 43)
- DDX46 (DEAD-box helicase 46)
- DDX47 (DEAD-box helicase 47)
- DDX49 (DEAD-box helicase 49)
- DDX5 (DEAD-box helicase 5)
- DDX51 (DEAD-box helicase 51)
- DDX52 (DExD-box helicase 52)
- DDX53 (DEAD-box helicase 53)
- DDX54 (DEAD-box helicase 54)
- DDX55 (DEAD-box helicase 55)
- DDX56 (DEAD-box helicase 56)
- DDX59 (DEAD-box helicase 59)
- DDX60 (DExD/H-box helicase 60)
- DDX60L (DExD/H-box 60 like)
- DHX30 (DExH-box helicase 30)
- DHX36 (DEAH-box helicase 36)
- DHX38 (DEAH-box helicase 38)
- DHX40 (DEAH-box helicase 40)
- DHX58 (DExH-box helicase 58)
- DHX8 (DEAH-box helicase 8)
- DHX9 (DExH-box helicase 9)
- DSCC1 (DNA replication and sister chromatid cohesion 1)
- ERCC3 (ERCC excision repair 3, TFIIH core complex helicase subunit)
- ERCC6L (ERCC excision repair 6 like DNA helicase)
- FANCM (FA complementation group M)
- FBH1 (F-box DNA helicase 1)
- G3BP1 (G3BP stress granule assembly factor 1)
- HELB (DNA helicase B)
- HELQ (helicase, POLQ like)
- HFM1 (helicase for meiosis 1)
- IFIH1 (interferon induced with helicase C domain 1)
- MCM2 (minichromosome maintenance complex component 2)
- MCM3 (minichromosome maintenance complex component 3)
- MCM4 (minichromosome maintenance complex component 4)
- MCM5 (minichromosome maintenance complex component 5)
- MCM6 (minichromosome maintenance complex component 6)
- MCM7 (minichromosome maintenance complex component 7)
- MCM8 (minichromosome maintenance 8 homologous recombination repair factor)
- MCM9 (minichromosome maintenance 9 homologous recombination repair factor)
- MRE11 (MRE11 double strand break repair nuclease)
- MTREX (Mtr4 exosome RNA helicase)
- NAV2 (neuron navigator 2)
- PIF1 (PIF1 5'-to-3' DNA helicase)
- POLQ (DNA polymerase theta)
- RAD50 (RAD50 double strand break repair protein)
- RAD54L2 (RAD54 like 2)
- RFC2 (replication factor C subunit 2)
- RFC3 (replication factor C subunit 3)
- RFC4 (replication factor C subunit 4)
- RFC5 (replication factor C subunit 5)
- RIGI (RNA sensor RIG-I)
- RUVBL1 (RuvB like AAA ATPase 1)
- RUVBL2 (RuvB like AAA ATPase 2)
- SKIC2 (SKI2 subunit of superkiller complex)
- SMARCAL1 (SNF2 related chromatin remodeling annealing helicase 1)
- TDRD12 (tudor domain containing 12)
- TWNK (twinkle mtDNA helicase)
- WRNIP1 (WRN helicase interacting protein 1)
- XRCC5 (X-ray repair cross complementing 5)
- XRCC6 (X-ray repair cross complementing 6)
